enucleate erythrocyte development (GO:0048822)
Mus musculus, miEAA, GO Annotations indirect mature

microRNAs (3):
mmu-miR-146a-5p, mmu-miR-9-5p, mmu-miR-15a-5p
